# Activation of AMPK downstream of NMDARs

Organism: Homo sapiens
Source: Harmonizome dataset Reactome Pathways 2024
Set type: pathway
Association: protein-pathway associations from curated pathways
Measurement: association by literature curation

Genes (28):
CALM1, CAMKK2, MAPT, PRKAA1, PRKAA2, PRKAB1, PRKAB2, PRKAG1, PRKAG2, PRKAG3, TUBA1A, TUBA1B, TUBA1C, TUBA3C, TUBA3E, TUBA4A, TUBA4B, TUBA8, TUBAL3, TUBB1, TUBB2A, TUBB2B, TUBB3, TUBB4A, TUBB4B,
TUBB6, TUBB8, TUBB8B

Link: https://reactome.org/PathwayBrowser/#/R-HSA-9619483
